MP:0004003 abnormal vascular endothelial cell physiology
Mus musculus, Enrichr library MGI Mammalian Phenotype 2017

Set type: genes associated with a phenotype

Genes (25):
- Ngf (nerve growth factor)
- Sox18 (SRY (sex determining region Y)-box 18)
- Cbs (cystathionine beta-synthase)
- P2rx4 (purinergic receptor P2X, ligand-gated ion channel 4)
- Entpd1 (ectonucleoside triphosphate diphosphohydrolase 1)
- Rock1 (Rho-associated coiled-coil containing protein kinase 1)
- Ncf1 (neutrophil cytosolic factor 1)
- Hprt1 (hypoxanthine phosphoribosyltransferase 1)
- Mfsd2a (MFSD2 lysolipid transporter A, lysophospholipid)
- Clic4 (chloride intracellular channel 4)
- Cd44 (CD44 antigen)
- Nos3 (nitric oxide synthase 3, endothelial cell)
- Aggf1 (angiogenic factor with G patch and FHA domains 1)
- Ptafr (platelet-activating factor receptor)
- Cttn (cortactin)
- Arhgef26 (Rho guanine nucleotide exchange factor 26)
- Esr1 (estrogen receptor 1 (alpha))
- Lipg (lipase G, endothelial type)
- Bmp4 (bone morphogenetic protein 4)
- Anxa1 (annexin A1)
- Atp2a2 (ATPase, Ca++ transporting, cardiac muscle, slow twitch 2)
- Arhgef4 (Rho guanine nucleotide exchange factor 4)
- Ctss (cathepsin S)
- Trpv4 (transient receptor potential cation channel, subfamily V, member 4)
- Piezo1 (piezo-type mechanosensitive ion channel component 1)
